Organism: Caenorhabditis elegans
Source: WormBase anatomy annotations

Genes expressed here (62):
- ace-3 (Carboxylic ester hydrolase): WBPaper00049020 | enriched, WBPaper00061340
- ace-4 (Carboxylic ester hydrolase): WBPaper00049020
- arrd-4 (Arrestin C-terminal-like domain-containing protein): WBPaper00060815
- asic-2 (Degenerin-like protein asic-2): WBPaper00053550 | enriched, WBPaper00061340; WBPaper00061651
- ccpp-1 (Cytosolic carboxypeptidase 1): WBPaper00040278
- cfi-1 (AT-rich interactive domain-containing protein cfi-1): WBPaper00005226 | enriched, WBPaper00061340; WBPaper00061651
- cha-1 (Choline O-acetyltransferase): WBPaper00044605
- che-2 (WD_REPEATS_REGION domain-containing protein): WBPaper00003761 | enriched, WBPaper00061340
- cho-1 (High-affinity choline transporter 1): WBPaper00044605; WBPaper00049020 | enriched, WBPaper00061651
- cil-7 (CILiary localization): WBPaper00046900 | enriched, WBPaper00061340; WBPaper00061651
- clhm-1 (Calcium homeostasis modulator protein): WBPaper00043972 | enriched, WBPaper00061651
- daf-1 (Cell surface receptor daf-1): WBPaper00004282
- daf-19 (RFX-like transcription factor daf-19): WBPaper00037652 | enriched, WBPaper00061340; WBPaper00061651
- daf-25 (Dauer abnormal formation protein 25): WBPaper00037836
- daf-37 (G-protein coupled receptor daf-37): WBPaper00041157
- daf-38 (G-protein coupled receptor daf-38): WBPaper00041157
- ddn-1 (Protein containing ALS2cr12 (ALS2CR12) signature): WBPaper00053550
- des-2 (Acetylcholine receptor DES-2-like protein;Acetylcholine receptor subunit alpha-type des-2): WBPaper00003338
- dma-1 (LRRCT domain-containing protein): WBPaper00060449
- dop-3 (Dopamine receptor 3): WBPaper00060815
- dop-6 (G-protein coupled receptors family 1 profile domain-containing protein): WBPaper00050525; WBPaper00060815
- dyf-3 (Clusterin-associated protein 1 homolog): WBPaper00024960 | enriched, WBPaper00061340; WBPaper00061651
- efn-2 (Ephrin RBD domain-containing protein): WBPaper00044067
- egl-2 (Potassium voltage-gated channel protein eag): WBPaper00003771 | enriched, WBPaper00061340
- enpp-1 (Ectonucleotide pyrophosphatase/phosphodiesterase C27A7.1;NUC domain-containing protein): WBPaper00062669
- exc-7 (RRM domain-containing protein): WBPaper00058767 | enriched, WBPaper00061340
- gcy-19 (Guanylate cyclase): WBPaper00027174
- klp-6 (Kinesin-like protein): WBPaper00025021; WBPaper00060815 | enriched, WBPaper00061340; WBPaper00061651
- kpc-1 (Furin-like protease kpc-1): WBPaper00044031
- lag-2 (Protein lag-2): WBPaper00031997
- lgc-38 (Gamma-aminobutyric acid receptor subunit beta): WBPaper00050266
- lgc-53 (Neur_chan_memb domain-containing protein): WBPaper00050525
- lgc-56 (Ligand-Gated ion Channel;Ligand-gated ion channel 50): uncertain, WBPaper00060815
- lin-41 (Protein lin-41): WBPaper00061922
- lys-1 (Lysozyme-like protein 1): WBPaper00005382
- mapk-15 (Mitogen-activated protein kinase 15): WBPaper00051560; WBPaper00053550 | enriched, WBPaper00061340
- ncr-1 (NPC intracellular cholesterol transporter 1 homolog 1): WBPaper00024550
- nphp-2 (ANK_REP_REGION domain-containing protein): WBPaper00040842 | enriched, WBPaper00061340
- npr-10 (G-protein coupled receptors family 1 profile domain-containing protein): WBPaper00061871
- npr-5 (G-protein coupled receptors family 1 profile domain-containing protein): WBPaper00033064
- oig-1 (Immunoglobulin domain-containing protein oig-1): uncertain
- osm-3 (Osmotic avoidance abnormal protein 3): WBPaper00002154 | enriched, WBPaper00061340; WBPaper00061651
- osm-6 (Intraflagellar transport protein 52 C-terminal domain-containing protein): WBPaper00002980 | enriched, WBPaper00061340
- osm-9 (Ion transport domain-containing protein): WBPaper00002930
- pnc-1 (nicotinamidase): WBPaper00045161 | enriched, WBPaper00061340; WBPaper00061651
- rab-28 (Ras-related protein Rab-28): WBPaper00059362 | enriched, WBPaper00061340
- sax-7 (Fibronectin type-III domain-containing protein;Neuroglian): enriched, WBPaper00061340 | uncertain
- sox-2 (HMG box domain-containing protein;Transcription factor sox-2): WBPaper00047042; WBPaper00048517 | enriched, WBPaper00061340; WBPaper00061651
- spg-20 (Inheritance of peroxisomes protein 1): WBPaper00053550
- srab-12 (Serpentine Receptor, class AB (class A-like)): WBPaper00024667
- srg-5 (Serpentine receptor class gamma-5): WBPaper00053510
- srh-71 (Serpentine Receptor, class H): WBPaper00053510
- srr-7 (Gustatory receptor): WBPaper00053510
- tba-6 (Tubulin alpha chain): WBPaper00036195 | enriched, WBPaper00061340; WBPaper00061651
- tcl-2 (T-cell defective protein 2): WBPaper00005832
- top-1 (DNA topoisomerase 1): WBPaper00040927
- ttll-11 (Tubulin polyglutamylase ttll-11): WBPaper00053343 | enriched, WBPaper00061340
- unc-17 (Vesicular acetylcholine transporter unc-17): WBPaper00044605; WBPaper00049020; WBPaper00060815
- unc-39 (Homeobox protein unc-39): WBPaper00060815 | enriched, WBPaper00061340
- unc-5 (Netrin receptor unc-5): WBPaper00003924
- unc-86 (Transcription factor unc-86): WBPaper00001357; WBPaper00060123; WBPaper00060815 | enriched, WBPaper00061340; WBPaper00061651
- unc-9 (Innexin;Innexin unc-9): WBPaper00034741

Genes expressed here: WBPaper00060123 (12):
ceh-100, ceh-30, ceh-88, ceh-48, ceh-38, ceh-82, ceh-41, ceh-58, ceh-44, ceh-39, ceh-21, ceh-74

Genes expressed here: enriched, WBPaper00061340 (208):
acbp-7, acc-4, agr-1, AH9.6, amt-2, aqp-12, arl-13, bbln-1, bbs-1, bbs-2, bbs-4, bbs-9, best-22, bre-1, C02B10.3, C04A11.2, C05E11.3, C05G5.5, C06E7.2, C08F1.8, C09D4.1, C17H12.10, C25E10.5, C29F7.3, C30A5.10,
C30A5.16, C31H2.14, C33A12.3, C36B1.11, C37C3.17, C43H6.6, C44B11.1, C54G6.2, C56C10.9, cah-1, cat-6, CC8.3, ccdc-149, ccep-290, cdka-1, ceh-31, ceh-8, cfap-20, cfap-36, che-11, che-13, che-3, chtb-3, cka-2, cle-1,
cutl-15, D1081.6, daf-10, degl-1, dhhc-14, dop-5, dyf-1, dyf-13, dyf-18, dyf-19, dyf-2, dyf-5, dyf-6, dyf-7, dylt-2, egas-4, egl-18, egl-23, F01E11.3, F13E9.11, F19G12.11, F19G12.3, F26A1.3, F30F8.5, F36D4.1,
F40F8.12, F41E7.9, F44E2.10, F45E1.1, F46C5.2, F47D12.7, F48E3.9, F48E8.8, F49H12.3, F53G12.4, F55D12.1, F58A6.2, F59B10.2, fbxb-69, fkh-8, fmil-1, gasr-8, glb-23, glr-8, gogo-1, gst-11, H03A11.2, hhat-2, his-35, hsd-2,
ift-139, ift-74, ifta-1, ifta-2, iglr-3, K07C11.10, K07F5.8, K08F8.7, K11H12.7, kola-3, lagr-1, lfi-1, lgc-20, lgc-47, lhpp-1, M01A8.1, M01D1.12, M03E7.2, M110.9, marc-3, mec-6, meic-1, mig-39, mks-1, mks-3,
mks-5, mks-6, mksr-1, mksr-2, ncam-1, nhr-112, nhr-143, nhr-154, nhr-44, nhr-50, nhr-55, nhr-63, nlp-48, nlp-6, nphp-1, nphp-4, npr-16, npr-43, npr-6, nrx-1, nssp-32, nssp-56, nssp-65, nssp-73, osm-1,
osm-12, osm-5, osta-1, paf-1, pdxk-1, pfut-1, pgal-1, R01H2.8, R07E5.17, R102.1, R102.2, ric-19, rig-3, rig-5, rom-2, rop-1, sad-1, shw-3, spe-49, sym-3, T02G5.3, T10B5.4, T28F2.1, talp-3, tank-1,
tbc-7, tctn-1, tmem-107, tmem-138, tmem-17, tmem-218, tmem-231, tpan-1, tps-2, ttm-5, unc-53, W02F12.2, W05H12.1, W06F12.2, W06F12.3, wdr-60, wrk-1, xbx-1, xbx-4, Y102A11A.2, Y102A11A.9, Y17D7B.10, Y38E10A.2, Y50C1A.2, Y54G2A.26,
Y64G10A.7, ZC13.2, ZC132.11, ZK287.1, ZK757.2, ZK813.5, ZK816.1, zmp-5

Genes expressed here: enriched, WBPaper00061340; WBPaper00061651 (69):
T24A6.7, C41G7.7, nssp-71, T06D8.2, T08G5.1, clec-194, ugt-50, nssp-4, F15E6.9, fbxa-13, mks-2, C01G5.25, T01G6.1, H13N06.7, T10B10.8, cepr-104.3, F02D8.4, F31F7.2, W07G1.1, F48E3.2, arl-3, F59G1.4, nhr-213, K05F1.13, hil-7,
ptl-1, che-12, tppp-1, clc-6, clc-31, cdkl-1, F11A10.6, sto-5, ift-20, Y50D4B.1, bbs-5, F14B6.2, zchc-1A, tbb-4, F09B12.5, bbs-8, F37C4.5, C24A3.1, pugs-4, nssp-59, C27A2.8, cwp-4, jbts-14, T08G11.3, poml-1,
nssp-75, ddn-2, ift-81, C54H2.4, inpp-1, ddn-3, E02A10.3, K12B6.4, C33A12.4, arrd-28, R12H7.4, C56E6.4, cah-2, tbcb-1, H12D21.10, Y57E12AR.1, pacl-1, cepr-104.1, ptp-8

Genes expressed here: enriched, WBPaper00061651 (72):
- swt-4 (Sugar transporter SWEET)
- F30A10.3 (Kinase)
- cab-1 (Protein cab-1)
- F10E9.1 (uncharacterized protein)
- ZK1320.13 (Purkinje cell protein 4-like protein 1)
- nlp-9 (Neuropeptide-Like Protein)
- glb-20 (GLOBIN domain-containing protein)
- nssp-15 (uncharacterized protein)
- nssp-57 (TransThyretin-Related family domain)
- C32D5.8 (protein-disulfide reductase)
- parg-2 (Poly(ADP-ribose) glycohydrolase 2)
- tni-1 (Troponin I 1)
- zip-2 (Transcription factor zip-2)
- T19D12.6 (Laminin G domain-containing protein)
- hsp-25 (SHSP domain-containing protein)
- C18G1.8 (L-Fucosyltransferase)
- ndua-8 (NADH dehydrogenase)
- oac-57 (Acyl_transf_3 domain-containing protein)
- tmem-135 (Transmembrane protein 135 homolog)
- cpna-4 (Copine C-terminal domain-containing protein)
- unc-54 (Myosin-4)
- unc-103 (Cyclic nucleotide-binding domain-containing protein;Potassium voltage-gated channel unc-103)
- M7.8 (aralkylamine N-acetyltransferase)
- cysl-1 (Cysteine synthase 1)
- F38B7.3 (PH domain-containing protein)
- egas-1 (EGF-like domain-containing protein)
- flp-32 (FMRF-Like Peptide)
- nssp-14 (uncharacterized protein)
- plp-1 (Transcriptional activator plp-1)
- hsp-90 (Heat shock protein 90)
- best-9 (Bestrophin homolog 9)
- del-4 (Amiloride-sensitive sodium channel)
- ZC487.1 (ATP-grasp domain-containing protein)
- rpl-19 (Large ribosomal subunit protein eL19)
- cla-1 (Protein clarinet)
- tag-322 (uncharacterized protein)
- osta-2 (Organic solute transporter alpha-like protein 2)
- C49G7.12 (Glycosyltransferase family 17 protein)
- rps-10 (Plectin/eS10 N-terminal domain-containing protein)
- melo-1 (Periphilin-1 C-terminal domain-containing protein;RRM domain-containing protein)
- flp-5 (GAKFIRF-amide)
- R13H4.5 (F-box domain-containing protein)
- F02E11.7 (Citrate-sodium symporter;MFS transporter;SLC36A1)
- C34B4.3 (G_PROTEIN_RECEP_F1_2 domain-containing protein)
- C50D2.6 (CPG4 domain-containing protein)
- pghm-1 (putative peptidylglycine alpha-hydroxylating monooxygenase 1)
- hot-9 (Homolog of Odr-2 (Two))
- cah-6 (Carbonic anhydrase)
- znf-474 (C2HC/C3H-type domain-containing protein)
- F49E2.5 (Nucleolar protein 16;Translation initiation factor IF-2)
- F46G11.4 (Inner membrane protein)
- cepr-104.2 (Centrosomal protein CEP104 N-terminal domain-containing protein;DUF2040 domain-containing protein)
- rfip-1 (FIP-RBD domain-containing protein)
- nekl-4 (Serine/threonine-protein kinase D1044.8)
- C18F10.2 (WSN domain-containing protein)
- F54G2.1 (BAI1-associated protein 3)
- degl-2 (DEGenerin channel-Like)
- Y6B3B.7 (Activin_recp domain-containing protein)
- nlp-43 (Neuropeptide-Like Protein)
- C30F2.2 (RING-type domain-containing protein)
- C06B3.6 (DUF3444 domain-containing protein)
- flp-16 (GQTFVRF-amide)
- ins-18 (INSulin related)
- T23F2.3 (UPF0057 membrane protein T23F2.3)
- flp-11 (SPLDEEDFAPESPLQ-amide)
- B0252.5 (uncharacterized protein)
- avr-14 (Ig-like domain-containing protein;Neurotransmitter-gated ion-channel ligand-binding domain-containing protein)
- D1081.4 (GTP-binding protein)
- ZK616.1 (RRM domain-containing protein)
- hex-2 (beta-N-acetylhexosaminidase)
- crt-1 (Calreticulin)
- C16D9.5 (Alpha-1,6-mannosyl-glycoprotein 6-beta-N-acetylglucosaminyltransferase)

Structure: IL2VR
Inner labial neuron
Identifier: WBbt:0004537
Parent terms: is a IL2 neuron; is a head neuron; part of IL sensillum ventral right; part of anterior ganglion (post)
